GO term: negative regulation of mitochondrial membrane permeability involved in apoptotic process
Species: Macaca mulatta
Database: Gene Ontology annotations
Description: Any negative regulation of mitochondrial membrane permeability that is involved in apoptotic process.
Identifier: GO:1902109
Synonyms: negative regulation of mitochondrial membrane permeability involved in apoptotic cell death; negative regulation of mitochondrial membrane permeability involved in apoptotic programmed cell death; negative regulation of mitochondrial membrane permeability involved in programmed cell death by apoptosis; negative regulation of transport across mitochondrial membrane involved in apoptotic cell death; negative regulation of transport across mitochondrial membrane involved in apoptotic process; negative regulation of transport across mitochondrial membrane involved in apoptotic programmed cell death
Parent terms: is a negative regulation of mitochondrial membrane permeability; is a regulation of mitochondrial membrane permeability involved in apoptotic process
Aspect: biological process
Evidence codes: IEA electronic annotation

Genes annotated directly (2):
- ACAA2 (acetyl-CoA acyltransferase 2): involved in, IEA
- NOL3 (nucleolar protein 3): involved in, IEA
